Organism: Homo sapiens
Source: Enrichr library Rare Diseases GeneRIF Gene Lists
Set type: genes associated with a disease
Resource: https://www.ncbi.nlm.nih.gov/gene/about-generif

Genes (97):
ANO10, AQP1, AQP3, AQP5, ATP1A1, B2M, BMP2, C4BPA, CD14, CD180, CFH, CRP, CST3, CXCL10, CXCL13, CXCL8, CXCR5, DAAM1, DEFB103B, ENO2, FMNL1, FN1, FTL, FUCA1, GLB1,
GSN, HLA-A, HLA-B, HLA-C, HLA-DQA1, HLA-DQB1, HLA-DRB1, HLA-DRB4, ICAM1, IDO1, IFNB1, IFNG, IL10, IL12B, IL17A, IL1A, IL1B, IL1R1, IL1RN, IL2, IL21, IL22, IL23A, IL23R, IL4,
IL4R, IL6, IRF3, ITGA3, ITGB1, ITGB2, KIR2DL1, KIR2DL2, KIR2DL3, KIR2DL4, KIR2DL5A, KIR2DL5B, KIR2DP1, KIR2DS1, KIR2DS2, KIR2DS3, KIR2DS4, KIR2DS5, KIR3DL1, KIR3DL2, KIR3DL3, KIR3DP1, KIR3DS1, LCN2, MAPK14,
NFKB1, NOD1, NOD2, PLAUR, PLG, RAB22A, RAB5A, SAA1, SCNN1A, SELE, TBK1, TGFB1, TLR1, TLR2, TLR4, TLR6, TLR7, TLR8, TLR9, TNF, TNFRSF1A, TP53

Set: Spirochetes disease
